# kidney failure

Organism: Rattus norvegicus
Source: Rat Genome Database disease ontology annotations
Further genes annotated only to more specific terms: 518
Evidence codes: HDA high-throughput direct assay; IDA direct assay; IEP expression pattern; IMP mutant phenotype; ISO sequence orthology

A kidney disease characterized by the failure of the kidneys to adequately filter waste products from the blood.

Genes annotated directly (82):
- Ace (angiotensin I converting enzyme): ISO from CTD PMID:9259580
- Acmsd (aminocarboxymuconate semialdehyde decarboxylase): IDA PMID:10966936
- Adam10 (ADAM metallopeptidase domain 10): ISO from CTD PMID:32715474
- Agt (angiotensinogen): ISO from CTD PMID:9259580
- Agxt (alanine--glyoxylate aminotransferase): ISO from ClinVar PMID:25741868
- Ambp (alpha-1-microglobulin/bikunin precursor): ISO PMID:18046670
- Amer1 (APC membrane recruitment protein 1): ISO from ClinVar PMID:19079258
- Apoe (apolipoprotein E): ISO from CTD PMID:20842518
- Asxl3 (ASXL transcriptional regulator 3): ISO from ClinVar PMID:25741868
- Bicc1 (BicC family RNA binding protein 1): ISO from ClinVar PMID:25741868
- Cacna1h (calcium voltage-gated channel subunit alpha1 H): ISO from ClinVar PMID:25741868
- Cd80 (Cd80 molecule): IEP PMID:16893502
- Cep290 (centrosomal protein 290): ISO from ClinVar PMID:16682970
- Cftr (CF transmembrane conductance regulator): ISO from ClinVar PMID:12955726
- Col4a4 (collagen type IV alpha 4 chain): ISO from ClinVar PMID:25741868
- Col4a5 (collagen type IV alpha 5 chain): ISO from ClinVar PMID:10094548
- Col4a6 (collagen type IV alpha 6 chain): ISO from ClinVar PMID:23714752
- Coq8b (coenzyme Q8B): ISO from ClinVar PMID:25741868
- Crp (C-reactive protein): severity, ISO PMID:20710104
- Cyba (cytochrome b-245 alpha chain): ISO from CTD PMID:23325087
- Cyp24a1 (cytochrome P450, family 24, subfamily a, polypeptide 1): ISO from CTD PMID:8164439
- Drd1 (dopamine receptor D1): ISO PMID:19675531
- Dync2h1 (dynein cytoplasmic 2 heavy chain 1): ISO from ClinVar PMID:23339108
- Edn1 (endothelin 1): ISO from CTD PMID:7967349 | onset, IEP PMID:20888384
- Epo (erythropoietin): ISO from CTD PMID:22013135
- Ercc1 (ERCC excision repair 1, endonuclease non-catalytic subunit): treatment, ISO PMID:19786980
- Fan1 (FANCD2 and FANCI associated nuclease 1): ISO from ClinVar PMID:25741868
- Fra10ac1 (FRA10A associated CGG repeat 1): ISO from ClinVar PMID:25741868
- Gatm (glycine amidinotransferase): ISO from ClinVar PMID:25741868
- Gfer (growth factor, augmenter of liver regeneration): treatment, ISO PMID:18929838
- Grp (gastrin releasing peptide): ISO PMID:30146822
- Gstk1 (glutathione S-transferase kappa 1): treatment, HDA PMID:28362355
- Hif1a (hypoxia inducible factor 1 subunit alpha): IEP PMID:15583217
- Hnf1b (HNF1 homeobox B): ISO from ClinVar PMID:25741868
- Hsd17b10 (hydroxysteroid (17-beta) dehydrogenase 10): ISO from ClinVar PMID:25741868
- Idh2 (isocitrate dehydrogenase (NADP(+)) 2): ISO from CTD PMID:27469509
- Ifng (interferon gamma): ISO from CTD PMID:3091246
- Il1b (interleukin 1 beta): IDA PMID:20722564; ISO PMID:21907489
- Inf2 (inverted formin 2): ISO from ClinVar PMID:20023659
- Ins2 (insulin 2): ISO from CTD PMID:8606734
- Invs (inversin): ISO from ClinVar PMID:25741868
- Kdm1a (lysine demethylase 1A): ISO from ClinVar PMID:25741868
- Kl (Klotho): IDA PMID:10892340
- Lamb2 (laminin subunit beta 2): ISO from ClinVar PMID:25741868
- Lepr (leptin receptor): ISO from CTD PMID:29988851
- Mefv (MEFV innate immunity regulator, pyrin): ISO from ClinVar PMID:10090880
- Mme (membrane metallo-endopeptidase): ISO from CTD PMID:10485324
- Mt1a (metallothionein 1a): IEP PMID:16226777
- Mt2 (metallothionein 2): IEP PMID:16226777
- Mthfr (methylenetetrahydrofolate reductase): ISO PMID:20433440
- Nampt (nicotinamide phosphoribosyltransferase): treatment, IEP PMID:25594614
- Nek8 (NIMA-related kinase 8): ISO from ClinVar PMID:25741868
- Notch2 (notch receptor 2): ISO from CTD PMID:32715474
- Nox4 (NADPH oxidase 4): ISO from CTD PMID:23325087
- Nphp4 (nephrocystin 4): ISO from ClinVar PMID:25741868
- Nphs1 (NPHS1 adhesion molecule, nephrin): severity, IEP PMID:18346151
- Ofd1 (Ofd1 centriole and centriolar satellite protein): ISO from ClinVar PMID:16783569
- Parp1 (poly (ADP-ribose) polymerase 1): IEP PMID:19833176
- Pax2 (paired box 2): ISO from ClinVar PMID:20221250
- Phex (phosphate regulating endopeptidase X-linked): IEP PMID:14693675
- Pkd1 (polycystin 1, transient receptor potential channel interacting): ISO from ClinVar PMID:17574468
- Pkhd1 (PKHD1 ciliary IPT domain containing fibrocystin/polyductin): ISO from ClinVar PMID:15698423
- Pnpo (pyridoxamine 5'-phosphate oxidase): ISO from ClinVar PMID:19759001
- Poc1a (POC1 centriolar protein A): ISO from ClinVar PMID:25741868
- Pparg (peroxisome proliferator-activated receptor gamma): ISO from CTD PMID:28182703
- Ppargc1a (PPARG coactivator 1 alpha): IDA PMID:22076434
- Ptpn11 (protein tyrosine phosphatase, non-receptor type 11): ISO from ClinVar PMID:11704759
- Ren (renin): ISO from ClinVar; ISO PMID:28533331
- Rhcg (Rh family, C glycoprotein): IEP PMID:17652373
- Sbds (Sbds, ribosome maturation factor): ISO from ClinVar PMID:12496757
- Serpinf1 (serpin family F member 1): ISO PMID:16828495
- Slc22a2 (solute carrier family 22 member 2): IEP PMID:21167265
- Slco4c1 (solute carrier organic anion transporter family, member 4C1): IEP PMID:14993604
- Spp1 (secreted phosphoprotein 1): ISO PMID:21034455
- Tbxa2r (thromboxane A2 receptor): treatment, IMP PMID:9893136
- Tlr2 (toll-like receptor 2): IEP PMID:16177646
- Tlr4 (toll-like receptor 4): IEP PMID:16177646; ISO from CTD PMID:27585667
- Tmem67 (transmembrane protein 67): ISO from ClinVar PMID:19466712
- Tnfrsf1b (TNF receptor superfamily member 1B): severity, ISO PMID:9650354
- Tsc1 (TSC complex subunit 1): ISO from ClinVar PMID:10227394
- Umod (uromodulin): ISO from ClinVar PMID:22237754
- Xdh (xanthine dehydrogenase): ISO PMID:19667249; ISO PMID:23024809 | treatment, ISO PMID:23137955

Genes annotated directly: ISO from ClinVar (10):
- Cd46 (CD46 molecule)
- Cfi (complement factor I)
- Col4a1 (collagen type IV alpha 1 chain)
- Cubn (cubilin)
- Foxd2 (forkhead box D2)
- Kcna1 (potassium voltage-gated channel subfamily A member 1)
- Lama5 (laminin subunit alpha 5)
- Pkd2 (polycystin 2, transient receptor potential cation channel)
- Scarb2 (scavenger receptor class B, member 2)
- Slc30a9 (solute carrier family 30 member 9)

Identifier: DOID:1074
Synonyms: kidney failures; kidney insufficiency; renal failure; renal failures; renal insufficiency; renal unsufficiency
Parent terms: is a kidney disease
Child terms with annotated genes: ARC syndrome (3); autosomal dominant tubulointerstitial kidney disease 4 (1); renal coloboma syndrome (1); progressive myoclonus epilepsy 4 (2); X-linked nephrolithiasis type I (1); acute kidney failure (346); uremia (83); chronic kidney disease (295); HUPRA Syndrome (1); Cardio-Renal Syndrome (3)
